GO term: tRNA wobble base cytosine methylation
Species: Arabidopsis thaliana
Database: Gene Ontology annotations
Description: The process in which the base of cytosine at position 34 in the anticodon of a tRNA is post-transcriptionally methylated at the C5 position.
Identifier: GO:0002127
Synonyms: wobble position m5C biosynthesis
Parent terms: is a tRNA wobble cytosine modification; is a tRNA C5-cytosine methylation
Aspect: biological process
Evidence codes: IBA biological aspect of ancestor

Genes annotated directly (1):
- AT4G40000 (S-adenosyl-L-methionine-dependent methyltransferases superfamily protein): involved in, IBA
